Compound: PD144732
Species: Homo sapiens
Database: Probes & Drugs

Targets (4):
- ALDH1A1 (aldehyde dehydrogenase 1 family member A1): biochemical pActivity 4.65
- GAA (alpha glucosidase): biochemical pActivity 5.0
- L3MBTL1 (L3MBTL histone methyl-lysine binding protein 1): biochemical pActivity 4.85
- RORC (RAR related orphan receptor C): biochemical pActivity 4.85
